KLF17 (KLF transcription factor 17)
Homo sapiens, GTRD 20.06

Method: at least one ChIP-seq meta-cluster of the factor in the promoter, -1000 to +100 bp from the transcription start site

Bound genes (2245):
AAR2, AARS2, AARSD1, AATBC, ABCA7, ABCB10, ABCB9, ABCC3, ABCC4, ABHD16A, ABR, AC004803.1, AC005256.1, AC005332.4, AC005614.1, AC005696.1, AC005837.4, AC006026.3, AC007780.1, AC007881.3, AC008406.3, AC008572.1, AC008608.2, AC009560.1, AC009961.1,
AC010327.5, AC010504.1, AC010997.5, AC011445.2, AC011815.1, AC018653.3, AC018761.2, AC020765.2, AC020910.5, AC022146.2, AC022613.2, AC023509.3, AC026191.1, AC034102.3, AC051619.8, AC067930.1, AC084018.2, AC087521.3, AC087749.2, AC090115.1, AC090630.1, AC092067.1, AC093668.2, AC099343.2, AC103724.3,
AC103952.1, AC106791.2, AC110285.5, AC113398.2, AC114489.1, AC118553.1, AC124067.1, AC125494.1, AC135048.3, AC239799.1, AC244453.2, AC245014.1, AC245014.3, ACADSB, ACAP3, ACAT2, ACBD7, ACER3, ACHE, ACP2, ACSF3, ACTN1, ACTN1-DT, ADAP2, ADAT2,
ADCK2, ADD3, ADD3-AS1, ADGRE2, ADGRE5, ADNP, ADNP2, ADPGK, ADPRS, ADSL, AFF4, AFF4-DT, AFMID, AGA, AGAP2, AGAP2-AS1, AGAP3, AGFG2, AGL, AGO3, AGPAT2, AHCYL1, AHCYL2, AHI1, AHI1-DT,
AIFM1, AJ003147.2, AK4, AK6, AKAP1, AKAP9, AKIRIN1, AKIRIN2, AL008635.1, AL020997.2, AL023881.1, AL031665.2, AL033381.2, AL033528.2, AL049648.1, AL078645.1, AL136301.1, AL139099.4, AL139246.1, AL139246.4, AL161937.1, AL162171.1, AL356488.2, AL357033.3, AL359636.1,
AL359915.1, AL360012.1, AL451042.1, AL512625.2, AL513320.1, AL731577.2, AL732314.6, ALDH1A2, ALG1, ALG10, ALG10B, ALG1L1P, ALKBH3, ALKBH3-AS1, ALKBH5, ALYREF, AMACR, ANAPC11, ANAPC16, ANAPC5, ANKDD1B, ANKLE2, ANKRD11-AS2, ANKRD13B, ANKRD13C,
ANKRD13C-DT, ANKRD20A5P, ANKRD24, ANKRD36, ANKRD40, ANKS1A, ANO6, ANO8, ANXA11, ANXA6, AOAH, AOPEP, AP000347.2, AP000936.1, AP001107.5, AP001267.2, AP001437.1, AP001625.2, AP003119.3, AP003174.1, AP005329.3, AP1G1, AP1G2, AP3M2, AP3S2,
AP5S1, APBB2, APC2, APH1B, API5, APOBEC3F, APOBEC3G, APTX, ARFGEF2, ARHGAP10, ARHGAP28, ARHGAP32, ARHGAP45, ARHGEF1, ARHGEF10, ARHGEF15, ARHGEF16, ARHGEF2, ARHGEF25, ARID1A, ARID1B, ARID2, ARIH1, ARL14EP, ARL4C,
ARNT, ARPC1B, ARRDC4, ART5, ARVCF, ASCC1, ASIC2, ASPHD2, ASPSCR1, ATAD2, ATAT1, ATF3, ATG4B, ATG4C, ATG7, ATL2, ATN1, ATP2A1-AS1, ATP2A3, ATP5MC3, ATP6V0C, ATP6V1G2, ATP6V1G2-DDX39B, ATP8A1, ATP8B3,
ATP9B, ATXN10, ATXN2, ATXN2-AS, ATXN7L1, AURKAIP1, AVL9, AVPR2, B4GALT2, B4GALT5, B4GALT6, B4GAT1, B4GAT1-DT, BANF1, BATF3, BAZ2A, BBX, BCAN-AS2, BCCIP, BCL7C, BCORL1, BCRP2, BDH1, BDKRB2, BDP1,
BEGAIN, BHLHE40, BIN1, BIRC5, BLOC1S1, BLTP3B, BLTP3B-DT, BMI1, BMP1, BMS1, BMS1P4, BMS1P4-AGAP5, BNIP1, BNIP2, BNIP3, BOC, BORCS8, BPNT1, BPTF, BRD3OS, BRF1, BRF2, BRINP2, BRPF1, BRWD1,
BTBD6, BUD31, C10orf53, C10orf67, C10orf88, C12orf75, C12orf76, C14orf93, C15orf61, C15orf62, C17orf58, C17orf75, C19orf47, C1orf21, C1orf21-DT, C1QBP, C2CD4C, C2CD5, C3orf38, C6orf52, C6orf89, C8orf33, C8orf58, CABIN1, CABLES2,
CABP1-DT, CACFD1, CACNB3, CACNB4, CACTIN, CACYBP, CAD, CALCOCO1, CALM1, CAMK2B, CAMK2N1, CAMK4, CAMKK1, CAP2, CAPN1, CAPN1-AS1, CAPN8, CAPNS1, CAPS2, CARMIL2, CASC18, CASC3, CASC9, CASP9, CAST,
CASZ1, CBFA2T2, CBR3-AS1, CCDC107, CCDC112, CCDC174, CCDC192, CCDC194, CCDC74A, CCDC77, CCDC83, CCDC86, CCL4, CCM2L, CCN2, CCNC, CCND3, CCNE1, CCNG2, CCNI, CCNK, CCNL1, CCR10, CCSAP, CCSER1,
CCT6B, CCT6P3, CD55, CDC25C, CDC42, CDC42BPA, CDC42EP1, CDC42SE1, CDC50A, CDCA2, CDCA7L, CDH22, CDH23, CDK11A, CDK16, CDK5RAP1, CDKN2C, CDKN2D, CDON, CDR2, CDYL, CDYL-AS1, CEBPG, CELF2, CELF3,
CELF6, CENPP, CENPU, CEP57L1, CEROX1, CERS4, CERS5, CETN3, CETN3-AS1, CFAP61, CFAP74, CFAP77, CGA, CGGBP1, CGNL1, CHCHD3, CHD2, CHD8, CHGB, CHILL1, CHIT1, CHKB, CHKB-DT, CHMP7, CHP1,
CHP2, CHRM1, CHST15, CHTF18, CIAO3, CISD3, CISH, CITED1, CIZ1, CLCN7, CLDN4, CLDN6, CLDN7, CLIC1, CLPB, CLSTN3, CLUH, CMBL, CMIP, CNBD2, CNIH3, CNOT2, CNOT6, CNOT6L, CNTN4,
CNTNAP1, CNTNAP2, COA1, COA6, COA6-AS1, COG1, COIL, COL12A1, COMMD9, COPB1, COPS2, COPS7B, COQ10A, COQ5, COQ7, COQ7-DT, CORO2A, CORO7, CORO7-PAM16, COX16, COXFA4L2, CPEB4, CPOX, CPSF2, CPTP,
CRAT, CRBN, CREB5, CRK, CRNKL1, CRTC1, CRYZL1, CSGALNACT1, CSK, CSNK1D, CSNK1E, CSNK1G3, CST2, CSTF2T, CSTPP1, CT62, CTNNA1, CTNNA1-AS1, CTNNB1, CTNND2, CTSA, CTSD, CTSH, CUL4A, CWC25,
CWC27, CYCS, CYP3A51P, CYP46A1, CYTH1, CZIB, CZIB-DT, DAGLB, DAPP1, DBNDD1, DCAF8, DCPH1, DCXR, DCXR-DT, DDX1, DDX11L10, DDX51, DDX55, DEDD2, DENND3, DENND3-AS1, DENND4A, DENND4B, DERL2, DGAT2,
DGAT2-DT, DGCR5-1, DGCR8, DGKQ, DGUOK, DHCR7, DHCR7-DT, DHDDS, DHRS11, DHX33, DIAPH1, DIXDC1, DLG4, DLGAP4, DLK2, DLX3, DLX6, DMC1, DMTF1, DMTF1-AS1, DMTN, DNAAF10, DNAAF19, DNAH2, DNAJB1,
DNAJB12, DNAJC14, DNAJC16, DNAJC2, DNAJC25, DNAJC25-GNG10, DNAJC6, DNM1, DNMT3B, DNPH1, DOCK11, DOK4, DOK7, DPF1, DPM3, DPP9, DPYSL3, DRG2, DST, DTD1, DTNBP1, DTWD1, DUS1L, DUSP6, DYNC2I2,
DYNLL2, DYNLL2-DT, DYNLT2, DYRK1A, DZIP1L, EBAG9, EBF3, EEF1A2, EEFSEC, EFCAB14, EFCAB7, EFHC1, EFNA1, EFNA3, EFNB3, EFTUD2, EGLN2, EHD1, EIF1AD, EIF1AX, EIF2B3, EIF2D, EIF3F, EIF3K, EIF4A1,
EIF4G1, ELAVL1, ELAVL2, ELF1, ELFN1-AS1, ELK4, ELL, ELN-AS1, ELOA, ELOVL1, EMC1, EMC3, EML2, ENAH, ENDOU, ENKUR, ENO3, ENPP3, ENSG00000064489, ENSG00000100101, ENSG00000120709, ENSG00000124593, ENSG00000130703, ENSG00000141979, ENSG00000148362,
ENSG00000154874, ENSG00000158169, ENSG00000158747, ENSG00000159216, ENSG00000163156, ENSG00000163602, ENSG00000174840, ENSG00000176124, ENSG00000180385, ENSG00000181222, ENSG00000188002, ENSG00000196295, ENSG00000198948, ENSG00000206828, ENSG00000213888, ENSG00000214145, ENSG00000214826, ENSG00000215067, ENSG00000215790, ENSG00000219993, ENSG00000224032, ENSG00000224311, ENSG00000224713, ENSG00000225511, ENSG00000225760,
ENSG00000225880, ENSG00000227036, ENSG00000227589, ENSG00000227702, ENSG00000227775, ENSG00000227790, ENSG00000228144, ENSG00000228274, ENSG00000228327, ENSG00000228432, ENSG00000228782, ENSG00000228903, ENSG00000229498, ENSG00000229539, ENSG00000230084, ENSG00000231441, ENSG00000233797, ENSG00000233806, ENSG00000234336, ENSG00000234509, ENSG00000235647, ENSG00000235790, ENSG00000236514, ENSG00000236648, ENSG00000237517,
ENSG00000237879, ENSG00000237980, ENSG00000238166, ENSG00000238287, ENSG00000239911, ENSG00000239985, ENSG00000244036, ENSG00000244619, ENSG00000244627, ENSG00000246250, ENSG00000247199, ENSG00000248275, ENSG00000249112, ENSG00000249357, ENSG00000250264, ENSG00000250299, ENSG00000250770, ENSG00000251131, ENSG00000251450, ENSG00000253227, ENSG00000253552, ENSG00000253603, ENSG00000254536, ENSG00000254635, ENSG00000254732,
ENSG00000254929, ENSG00000255054, ENSG00000255145, ENSG00000255508, ENSG00000255568, ENSG00000256030, ENSG00000256861, ENSG00000257135, ENSG00000257433, ENSG00000258101, ENSG00000258311, ENSG00000258691, ENSG00000258748, ENSG00000259066, ENSG00000259319, ENSG00000259467, ENSG00000259784, ENSG00000259786, ENSG00000260498, ENSG00000260519, ENSG00000260729, ENSG00000261067, ENSG00000261423, ENSG00000262099, ENSG00000262587,
ENSG00000262703, ENSG00000262879, ENSG00000263212, ENSG00000265916, ENSG00000266904, ENSG00000267001, ENSG00000267140, ENSG00000267321, ENSG00000267986, ENSG00000268061, ENSG00000269590, ENSG00000269749, ENSG00000269859, ENSG00000270249, ENSG00000270876, ENSG00000271109, ENSG00000271335, ENSG00000271361, ENSG00000272645, ENSG00000273015, ENSG00000273025, ENSG00000273270, ENSG00000273537, ENSG00000274396, ENSG00000274430,
ENSG00000274864, ENSG00000275294, ENSG00000275645, ENSG00000276784, ENSG00000276805, ENSG00000277072, ENSG00000277444, ENSG00000277602, ENSG00000277694, ENSG00000278013, ENSG00000279114, ENSG00000279140, ENSG00000279255, ENSG00000279422, ENSG00000279601, ENSG00000279631, ENSG00000279708, ENSG00000279742, ENSG00000279886, ENSG00000279901, ENSG00000280040, ENSG00000280129, ENSG00000280155, ENSG00000280161, ENSG00000280194,
ENSG00000280222, ENSG00000280233, ENSG00000280265, ENSG00000280331, ENSG00000280778, ENSG00000281010, ENSG00000281126, ENSG00000283147, ENSG00000283352, ENSG00000283515, ENTPD1-AS1, ENTPD6, EPB41L1, EPB41L3, EPHA10, EPHA2, EPHB1, EPN2, EPRS1, EPS8L1, ERBB3, ERC1, ERCC5, ERG28, ERI1,
ERLIN2, ERMARD, ESPL1, ETHE1, ETS1, ETS2, ETV2, ETV4, EVI5L, EWSAT1, EXD1, EXD3, EXO1, EXO5, EXOC2, EXOC3L4, EXOSC3, EXTL3, FAAH, FAAP20, FAF1, FAM124A, FAM174B, FAM187A, FAM20B,
FAM21EP, FAM222B, FAM227B, FAM234A, FAM43A, FAM66B, FAM86B1, FAM89A, FANCA, FANK1, FANK1-AS1, FARP2, FASN, FASTKD5, FBH1, FBLN1, FBXO16, FBXO22, FBXO27, FBXO31, FBXO33, FBXO36, FBXO38, FBXW8, FCHSD2,
FERRY3, FGD6, FGF1, FGF12, FHIP1A, FHIP1A-DT, FHIP2B, FIRRE, FKBP4, FNDC3B, FNTB, FOSL2, FOXJ3, FOXO3, FOXP4, FOXP4-AS1, FRAT1, FRG1HP, FRMD4B, FRS3, FSTL3, FXYD5, FYN, FZD1, FZD2,
FZR1, G6PD, GABARAPL1, GABBR1, GABPB2, GALK2, GALNT12, GALNT9, GANC, GAPDHP22, GARRE1, GARS1, GAS7, GATAD2A, GATB, GATC, GBX1, GCNT2, GDAP1, GDI1, GEMIN5, GFM1, GFM2, GFRA2, GFY,
GGT1, GIN1, GINS3, GIPC1, GIT1, GLA, GLI3, GLRX5, GLUD1P2, GLUD1P3, GLYCTK, GMNN, GNA13, GNA15-DT, GNAL, GNAO1, GNAO1-DT, GNAS, GNB2, GNE, GNG12-AS1, GNGT1, GOLGA3, GON4L, GPAM,
GPBP1L1, GPHRA, GPI, GPNMB, GPR173, GPR180, GPS2, GRIK3, GRIN3B, GRIP2, GSTCD, GSTO1, GTF2A1, GTF2A1-AS1, GTF2B, GTF2IP4, GTF3C3, GTF3C6, GTPBP3, GUCD1, GUSB, GUSBP11, GVQW3, H1-0, H4C8,
HACL2, HAGH, HARS1, HARS2, HAUS2, HAUS5, HAUS5-DT, HAUS8, HDAC4, HDAC4-AS1, HDAC5, HECA, HECTD4, HEMK1, HERC5, HES4, HEXA, HEXA-AS1, HGFAC, HHATL, HIVEP3, HLA-DQA1, HMG20A, HNRNPF, HNRNPH2,
HNRNPU, HOMER2, HOOK1, HOOK2, HOTAIRM1, HOXB-AS3, HOXB3, HOXB6, HOXB9, HOXC5, HOXD10, HSD11B2, HSD3B7, HSF2BP, HSPBP1, HSPD1, HSPE1, HSPE1-MOB4, HTR5A, HUS1, HYCC2, ICE1, IDI1, IDUA, IFRD2,
IFT20, IFT25, IFT38, IFT56, IFTAP, IGF1R, IGF2BP3, IGF2R, IGFL4, IK, IKZF5, IL10RA, IL11, IL17RA, IL4I1, ILF3, ILF3-DT, ING4, INHA, INHBA, INO80, INO80B, INO80B-WBP1, INO80C, INSM1,
INTS11, INTS12, INTS14, INTS5, IPO9-AS1, IQCH-AS1, IQGAP2, IQUB, IRF2BPL, IRF9, IRX4, ISG15, ISLR2, ITFG2-AS1, ITGA7, ITGB3BP, ITGB5, ITM2C, ITSN1, JAZF1, JMJD1C, JMJD4, JMJD8, JPX, KANSL3,
KAT14, KAT2B, KAT6B, KATNB1, KAZN, KBTBD4, KBTBD6, KBTBD6-DT, KCNA5, KCNC3, KCNIP2, KCNJ11, KCNJ5, KCNK1, KCP, KCTD10, KCTD15, KCTD5, KCTD9, KDM1A, KDM4A, KDM5A, KDM5B, KDM5C, KDM7A,
KDM8, KGD4, KIAA0319, KIAA0513, KIAA1191, KIF1A, KIF20B, KIF23, KIF23-AS1, KIF26A, KIF9, KLC1, KLF13, KLF5, KLHDC9, KLHL18, KLHL32, KLK10, KLLN, KLRG2, KMT2A, KMT5C, KPNA1, KPNA3, KPNB1,
KPNB1-DT, KPTN, KRABD3, KRT18, KRT8, LAMB3, LAMP1, LANCL2, LARGE1, LARGE2, LARP4, LARP7, LARS2, LBX1-AS1, LDB3, LEF1, LETM2, LFNG, LGI4, LINC00303, LINC00667, LINC00680, LINC00869, LINC00933, LINC00957,
LINC01010, LINC01013, LINC01128, LINC01132, LINC01145, LINC01275, LINC01353, LINC01392, LINC01409, LINC01411, LINC01513, LINC01572, LINC01664, LINC01750, LINC01775, LINC01778, LINC01780, LINC01823, LINC02098, LINC02236, LINC02321, LINC02366, LINC02453, LINC02593, LINC02709,
LINC02901, LINC03040, LIX1L-AS1, LMF1, LMF2, LMNA, LMX1B, LMX1B-DT, LOC100129589, LOC101927793, LOC101928782, LOC101929269, LOC102724087, LOC105369167, LOC107986277, LOC124900414, LOC124901355, LOC124903670, LOC124903931, LOC124904535, LOC124904890, LOC127814295, LOC284788, LOC400622, LRFN2,
LRP6, LRRC37A3, LRRC37A5P, LRRC37B, LRRC38, LRRC42, LRRC4B, LRRC57, LRRC71, LRRFIP2, LSG1, LSM5, LTBP3, LTBP4, LTN1, LUC7L, LUC7L3, LY6K, LYNX1, LYSET, LZIC, MACF1, MACO1, MAD1L1, MAFA,
MAFF, MAFK, MAGI2, MAGI2-AS3, MAGOHB, MALAT1, MAML3, MAN1C1, MAN2A2, MAN2C1, MAOA, MAP1LC3B, MAP2K1, MAP3K2, MAP3K21, MAP3K4-AS1, MAP6, MAP7D1, MAPK1, MAPK9, MAPK9-DT, MAPKAPK3, MAPKAPK5, MAPKAPK5-AS1, MAPKBP1,
MARCHF4, MARCHF6, MARCHF6-DT, MARCHF7, MARCHF8, MARCHF9, MAST3, MATN1, MATN1-AS1, MBD3, MBTPS2, MCC, MCMBP, MCOLN3, MDM2, MED10, MED22, MED23, MED26, MED9, MEF2A, MEGF8, MEMO1, METAP1, METTL15,
METTL2B, METTL9, MGAT1, MGMT, MGRN1, MIB2, MICAL3, MIF4GD, MIF4GD-DT, MIGA2, MILIP, MIPEPP3, MIR1273C, MIR1302-3, MIR183, MIR194-1, MIR3646, MIR3659HG, MIR4512, MIR4519, MIR4522, MIR4530, MIR4672, MIR4715, MIR4727,
MIR615, MIR762HG, MIR9-1HG, MIR96, MIS12, MITD1, MLST8, MLX, MNAT1, MNMIP1, MORC2, MOV10, MPDU1, MPDU1-AS1, MPHOSPH9, MPLKIP, MPST, MRGPRG-AS1, MRPL11, MRPL13, MRPL16, MRPL28, MRPL30, MRPL4, MRPL44,
MRPL48, MRPS23, MRPS31, MRPS31P5, MRTO4, MSH5, MSH5-SAPCD1, MSL1, MTARC1, MTBP, MTERF4, MTG2, MTHFS, MTMR9, MTRFR, MTUS1, MUC12-AS1, MXI1, MYCL, MYH11, MYH9, MYL12A, MYL6, MYL6B-AS1, MYLIP,
MYO3A, MYO9B, NAA60, NABP2, NAGK, NAGLU, NAGPA, NAPRT, NBN, NBPF12, NBPF14, NBPF15, NBPF25P, NCAM1, NCAM1-AS2, NCAPH2, NDE1, NDRG2, NDST1, NDUFA2, NDUFB1, NDUFB3, NDUFB7, NDUFC1, NDUFC2,
NDUFC2-KCTD14, NDUFS3, NDUFV3, NECAP2, NECTIN4, NEIL1, NEK2, NELFA, NEO1, NEUID, NEURL2, NFE2L1, NFE2L1-DT, NFIA, NFIC, NFKBIL1, NIBAN2, NICOL1, NIF3L1, NIPA2, NKAPD1, NLGN1, NLRP1, NME1, NME1-NME2,
NMNAT1, NOC3L, NOC4L, NOG, NOL11, NOL12, NOL4L, NOL8, NOLC1, NOP16, NOSIP, NOTCH2, NOTCH2NLA, NOXA1, NPAS3, NPLOC4, NR1H2, NR1H3, NR2C1, NR2C2, NR2F1, NR2F6, NREP, NRIP2, NRP1,
NRSN2, NRSN2-AS1, NRXN2, NSA2, NSFL1C, NSL1, NSMCE2, NTF3, NTMT1, NTSR1, NUBP2, NUDT2, NUF2, NUFIP2, NUMBL, NUP37, NUP42, NUP43, NUP85, NXT2, OAT, OBSL1, ODAD2, ODC1, OGDH,
OGT, OPRL1, OSBPL10, OTUB2, OTUD7A, OTUD7B, P3H3, PABIR2, PABIR3, PAK1, PAK1IP1, PALM, PAM16, PANK2, PAOX, PAQR8, PAQR9, PAQR9-AS1, PARP2, PARP6, PARPBP, PARVA, PATZ1, PAWR, PAX2,
PBX2, PC, PCBP2, PCBP3, PCDH1, PCDH8, PCED1A, PCGF3, PCID2, PCIF1, PCLAF, PCMT1, PCMTD2, PCOLCE, PCOLCE-AS1, PCSK4, PCSK6-AS1, PDAP1, PDCD6IP, PDCL3P6, PDE4A, PDE4D, PDE6B, PDE6D, PDE8A,
PDF, PDLIM2, PDLIM5, PDS5A, PDS5B, PDXK, PDZD7, PDZD8, PEAK1, PEF1, PEPD, PER1, PER2, PET117, PEX13, PEX3, PFDN4, PFKFB3, PFKFB3-AS1, PFKP, PFN1, PGBD5, PGS1, PHACTR4, PHB1,
PHF20, PHF21A, PHF21B, PHLDB1, PHLDB3, PHRF1, PI4KA, PIAS4, PIEZO1, PIGL, PIGU, PIH1D2, PIK3IP1, PIK3R1, PIM1, PIP4K2B, PITPNM2, PITX1, PKDCC, PKIB, PKIG, PKM, PKNOX1, PLA2G4E-AS1, PLAAT1,
PLCXD1, PLCXD3, PLD3, PLD6, PLEKHA5, PLEKHA8P1, PLEKHG5, PLEKHM1, PLK3, PLS1, PLXDC1, PLXNB3, PLXND1, PMP22, PMPCB, PNKP, PNO1, PNRC1, POFUT3, POLE4, POLR2C, POLR2J, POLR3B, POLR3E, POM121,
POU2F2, POU3F1, PPAN, PPAN-P2RY11, PPCDC, PPFIA3, PPHLN1, PPIH, PPIL3, PPIL6, PPIP5K2, PPM1D, PPM1H, PPP1R12B, PPP1R12C, PPP1R14B, PPP1R14B-AS1, PPP1R18, PPP1R26-AS1, PPP1R35, PPP1R37, PPP1R3E, PPP2CB, PPP2R3A, PPP2R3B,
PPP2R5C, PPP3CB, PPP3CB-AS1, PPP4R3A, PPP6R1, PPP6R3, PRDM11, PRDM15, PRDX1, PRDX6, PRECSIT, PRELID1, PRELID2, PRKAG2, PRKCE, PRKCI, PRKCSH, PRMT5, PRMT5-DT, PRPF39-DT, PRPH, PRRG2, PRRX2, PRUNE2, PSD3,
PSIP1, PSMC2, PSMD1, PSMD12, PSMF1, PSMG1, PSMG2, PSTK, PTCH1, PTDSS2, PTEN, PTK2B, PTK6, PTK7, PTMS, PTN, PTP4A2, PTPA, PTPN12, PTPN2, PTPN21, PUM2, PURB, PUS10, PUSL1,
QPCT, RAB10, RAB11A, RAB11FIP3, RAB24, RAB30, RAB30-DT, RAB5IF, RABGAP1L, RAC1, RAD17, RAD23A, RAD51AP1, RAD51D, RAD52, RAG1, RALBP1, RALGDS, RAMAC, RANBP1, RAP1GAP, RAPGEF5, RARA, RASA4, RASGEF1B,
RASSF2, RASSF8-AS1, RBBP5, RBBP6, RBBP7, RBFOX2, RBM15B, RBM28, RBM34, RBM42, RBM8A, RBPJ, RBPMS, RBPMS-AS1, RBX1, RCAN1, RCAN2, RCC2, RCOR1, RDH10-AS1, RDH13, RDX, REEP1, REEP6, REPS1,
RER1, RETREG1, REXO1, REXO4, RFC1, RFTN1, RFXANK, RGS19, RGS5, RGS9, RHCE, RHOC, RHOQ, RIF1, RILP, RIMOC1, RIPPLY2, RMDN3, RMND1, RN7SKP175, RN7SKP276, RN7SL1, RN7SL346P, RNASEH2A, RNASEH2C,
RNASEK, RNASEK-C17orf49, RND2, RNF130, RNF14, RNF150, RNF215, RNF217, RNF24, RNF32, RNF32-DT, RNFT2, RNU1-125P, RNU11, RNU5B-4P, RNU5E-6P, RNU6-554P, RNU6-859P, RNU6-920P, RNU7-27P, RNVU1-14, RNVU1-2, RNVU1-22, RNVU1-28, RO60,
RPAP3, RPL11, RPL21, RPL21P119, RPL21P18, RPL23AP82, RPL29, RPL37, RPL37AP9, RPL41, RPL7A, RPN1, RPP21, RPPH1, RPS14, RPS15A, RPS17, RPS19, RPS20, RPS24, RPS26, RPS29, RPS3A, RPS6KA4, RPS7,
RPTOR, RPUSD1, RRAS, RRM2, RRP15, RRP1B, RSPH3, RTBDN, RTEL1, RTEL1-TNFRSF6B, RTN4, RUNX1T1, RUVBL2, RYR2, S100A10, S100A11, S100A2, SAFB, SAFB2, SAMD11, SAMD4B, SAR1B, SBK1, SBNO2, SCAND1,
SCAP, SCARNA13, SCARNA2, SCG3, SCGB1D2, SCN1B, SCRIB, SCTR-AS1, SCYL3, SDE2, SDF4, SDHAF3, SEC13, SEC14L1, SEC22B, SEC23IP, SECISBP2L, SEH1L, SELENOH, SELENOW, SEMA3B, SEMA6A, SEPTIN1, SEPTIN6, SEPTIN7P13,
SEPTIN7P9, SERINC1, SERTAD3, SERTAD3-AS1, SERTAD4, SESN1, SETD1A, SETD3, SF3A3, SFPQ, SGCA, SGF29, SGSM1, SH2B1, SH2B3, SH3BP1, SH3GL1, SH3KBP1, SH3PXD2A-AS1, SHISA7, SIDT2, SIK2, SIK3, SIL1, SIM2,
SIRT1, SLC12A8, SLC19A1, SLC1A4, SLC1A5, SLC24A1, SLC25A21, SLC29A1, SLC29A4, SLC30A3, SLC33A1, SLC35A3, SLC35B2, SLC35E2B, SLC35F2, SLC35F3, SLC36A1, SLC38A4-AS1, SLC39A13, SLC39A3, SLC3A2, SLC44A1, SLC44A4, SLC4A1AP, SLC4A2,
SLC52A3, SLC68A1, SLC71A3P, SLC9A1, SLC9A7, SMAD1, SMAD7, SMARCA4, SMARCD2, SMC3, SMG1P1, SMG1P3, SMG1P5, SMG7, SMG7-AS1, SMG8, SMG9, SMIM10, SMIM13, SMIM2-AS1, SMIM22, SMIM26, SMPD1, SMPD2, SMTNL2,
SNAP29, SNAP47, SNAPC2, SNAPC5, SNHG1, SNHG10, SNHG19, SNHG7, SNORA13, SNORA48, SNORD13, SNORD25, SNORD26, SNORD54, SNORD60, SNRK, SNRPA1, SNRPA1-DT, SNRPD3, SNX10-AS1, SNX12, SNX7, SOCS5, SOD1, SOD2,
SORT1, SOX13, SOX8, SP6, SP8, SPAG9, SPATS2L, SPCS2, SPIRE1, SPIRE2, SPNS1, SPPL2A, SPRED2, SPRING1, SPRY2, SPRYD3, SPRYD4, SPSB3, SPTLC1, SQSTM1, SRCAP, SRCIN1, SREBF2, SREK1IP1, SRFBP1,
SRGAP3, SRPK2, SRRM1, SSBP2, SSBP3, SSTR5, SSTR5-AS1, ST3GAL2, ST6GALNAC2, STARD3, STAT3, STAU2, STEEP1, STIP1, STK32C, STK40, STMN1, STMN3, STN1, STRC, STUB1, STX11, STX12, STX16, STX16-NPEPL1,
STX18, STX18-AS1, STX3, STX4, STXBP1, STXBP3, STXBP5L, SUGCT, SULT2B1, SUPT7L, SUV39H2, SVOP, SYCE3, SYCP2, SYDE2, SYNCRIP, SYNGR2, SYNGR4, SYT7, TACO1, TAF11, TAF4, TAF8, TAF9, TAMM41,
TAOK1, TAP2, TAPBP, TARBP2, TASOR, TATDN3, TBC1D13, TBC1D22A, TBC1D2B, TBC1D9, TBCD, TBKBP1, TBL1X, TBL3, TBPL1, TCEA1, TCEANC, TCFL5, TCP11L2, TDRKH, TDRKH-AS1, TECPR2, TECR, TEDC1, TEF,
TEFM, TENT4A, TENT4B, TEX26-AS2, TFAP4, TFDP1, TFIP11, TFIP11-DT, TGFB3, TGFBR3, TGILR, THAP12, THAP4, THSD4, THUMPD1, THUMPD3, TIMM22, TIPIN, TJP1, TJP3, TK1, TLCD2, TLE3, TLE6, TLK2,
TM9SF4, TMBIM1, TMBIM4, TMBIM6, TMEM101, TMEM121B, TMEM127, TMEM167B, TMEM167B-DT, TMEM198B, TMEM255A, TMEM30A-DT, TMEM37, TMEM41A, TMEM44, TMEM69, TMEM87A, TMEM87B, TMTC1, TNFAIP1, TNIP1, TNNT1, TNPO1, TNPO2, TNS1,
TOB1, TOB1-AS1, TOM1, TOM1L2, TOMM22, TOP3B, TOR1A, TP53BP2, TPK1, TPM3, TPRXL, TRABD, TRABD2B, TRAF6, TRAF7, TRAJ7, TRAPPC9, TRARG1, TRDMT1, TRIAP1, TRIB3, TRIM29, TRIM35, TRIM38, TRIM47,
TRIM52, TRIP12, TRIP4, TRMO, TRMT1, TRMT2A, TRNAU1AP, TSC22D4, TSHZ2, TSPAN10, TSPAN31, TSPAN9, TSPYL2, TST, TTC1, TTC19, TTC34, TTC4, TTC5, TTI2, TTLL4, TUBA1A, TUBA1C, TUBB2A, TUBB4B,
TUFM, TUT1, TUT7, TVP23B, TXNDC15, TXNIP, U2SURP, UBE2F, UBE2F-SCLY, UBE2H, UBE2I, UBE2N, UBE2Q2P1, UBE2V1P4, UBE3B, UBIAD1, UBL4A, UBOX5, UBR4, UBXN6, UCHL5, UCKL1, UFC1, UFL1, UGT8,
ULK3, UNC13B, UNC5A, UNC5B-AS1, UQCC2, UQCC6, URB2, UROS, USF2, USP22, USP30, USP31, USP48, USP54, UTP3, UVSSA, UXT, VAMP3, VAT1, VDAC1, VDAC2, VEZT, VILL, VPS16, VPS25,
VPS33A, VPS37B, VPS51, VPS72, VSTM2A, VSTM2L, VTRNA1-2, VTRNA1-3, VWA7, VWA8, WAC, WASHC2A, WASHC5, WDR11, WDR11-DT, WDR26, WDR31, WDR36, WDR37, WDR4, WDR82, WDR83, WDR83OS, WDR90, WDTC1,
WFS1, WIPF2, WIZ, WNT10A, WNT10B, WNT3, WNT9B, WSB1, WTAP, WWOX, WWTR1, XIAP, XKR6, XPNPEP1, XRRA1, XYLB, YAF2, YAP1, YAP1-DT, YJU2, YKT6, YTHDC2, YWHAE, YWHAQ, Y_RNA,
Z82214.1, Z82244.2, ZBTB20, ZBTB21, ZBTB38, ZBTB4, ZBTB41, ZC3H12A, ZC3H18, ZC3H3, ZCCHC2, ZCCHC24, ZCCHC4, ZEB2, ZEB2-AS1, ZFP1, ZFP36, ZKSCAN2, ZKSCAN3, ZMIZ1, ZMIZ1-AS1, ZMYND19, ZNF148, ZNF181, ZNF205,
ZNF213-AS1, ZNF217, ZNF248, ZNF268, ZNF271P, ZNF292, ZNF3, ZNF30, ZNF335, ZNF337, ZNF341, ZNF382, ZNF384, ZNF394, ZNF461, ZNF467, ZNF48, ZNF526, ZNF529, ZNF529-AS1, ZNF544, ZNF566, ZNF566-AS1, ZNF56P, ZNF599,
ZNF608, ZNF609, ZNF628, ZNF629, ZNF641, ZNF668, ZNF674, ZNF674-AS1, ZNF714, ZNF780A, ZNF790, ZNF808, ZNF827, ZNF837, ZNF839, ZNF860, ZSCAN12, ZSCAN30, ZSWIM7, ZSWIM8
